GO term: 6-carboxyhexanoate-CoA ligase activity
Species: Saccharomyces cerevisiae S288C
Database: Gene Ontology annotations
Description: Catalysis of the reaction: ATP + CoA + pimelate = AMP + diphosphate + H+ + pimelyl-CoA.
Identifier: GO:0042410
Parent terms: is a CoA-ligase activity
Aspect: molecular function
Evidence codes: IEA electronic annotation; ISS sequence or structural similarity

Genes annotated directly (1):
- BIO1: enables, IEA; ISS (part of biotin biosynthetic process) PMID:18073433
